# testosterone 6-beta-hydroxylase activity

Organism: Gallus gallus
Source: Gene Ontology annotations
Aspect: molecular function
Evidence codes: IBA biological aspect of ancestor

Catalysis of the reaction: O2 + reduced [NADPH--hemoprotein reductase] + testosterone = 6beta,17beta-dihydroxyandrost-4-en-3-one + H+ + H2O + oxidized [NADPH--hemoprotein reductase].

Genes annotated directly (1):
- CYP3A5 (cytochrome P450 family 3 subfamily A member 5): enables, IBA

Identifier: GO:0050649
Synonyms: testosterone 6b-hydroxylase activity
Parent terms: is a steroid hydroxylase activity
